Transcription factor: RPH1 (Rph1p)
Organism: Saccharomyces cerevisiae
Source: TFLink, small- and large-scale evidence

Targets (626):
TY1A-A, SGS1, SPO22, GAL7, OSW2, MSH4, ATG22, NUP100, ASP3-3, SPG1, EMP46, SDH6, CMR1, ADE5, SUN4, ATF2, ATG29, PRM7, NMT1, TOS4, RPS11A, ZWF1, PHB1, PST2, BUB3,
COX11, YGP1, GCV1, VPS1, GPX2, MRP1, COX14, DCP2, TFS1, BOP3, LPP1, GAS3, EAR1, CYT2, TRE1, COQ5, YPC1, IRR1, ECM11, SIS1, TY1B-MR1, SEC63, CSE1, ENV9, LEU1,
BOP2, CDA2, VPS27, MRPL28, RMD5, NDJ1, MFA1, AGP1, AAD16, ARP9, MSS1, ENB1, PRM3, FBP1, AIM36, STF1, CTH1, UTP6, VID24, BDF2, SPP381, SFC1, GRX5, HVG1, GTR1,
ATF1, BPT1, GSP2, LHS1, STI1, THI12, SCS22, FTH1, PET54, HIR2, YAP6, DOS2, SUT2, ERO1, TIM18, HXT6, KTR5, AXL2, ETP1, YDJ1, ACP1, FES1, NPT1, HOP1, SNC1,
AFT1, SGD1, RNH202, HSC82, TAF6, SMB1, AIM44, SPT6, SHH4, KCC4, HMF1, OCA6, ILV3, GTT1, SHY1, YNK1, PBI2, REC114, OPT2, TSL1, PMT2, MBA1, CAF40, RPF1, ILV2,
GPP1, HSP26, RCN2, ARV1, DYN3, SUE1, VAC8, MRPL6, PCP1, SDS22, DBR1, FRS1, DOA4, FRT1, ATG17, NIP100, TPO3, GCS1, SRL1, FIT3, HSP82, APM1, SWH1, UGX2, PAU15,
SDH5, PTP1, SWA2, HPF1, SPO77, PFK26, ECM10, FAA4, DIG2, RNH203, RNY1, ERG28, ACO2, MCH4, ARP10, ECM13, GAC1, CYC3, NAT1, RBD2, SPH1, TVP23, CBT1, WHI2, RAD2,
SED5, PHO11, ARO3, RCK1, AIM45, PFA3, UPC2, WRS1, YET2, ARB1, OCT1, FMP48, RMR1, SIP4, AVO2, DPS1, SET5, ATG1, NRP1, UBP7, KRE6, VPS25, RGM1, RAD57, PRP22,
PRI1, SNO1, PUG1, MAP1, MRPL17, AIM19, DOT6, UGA1, PEX11, HSE1, CHA1, OPY1, ICY1, ATG34, ASP3-4, MFA2, BSC4, LDS2, PRP3, LSC2, MXR2, HXT11, GUS1, ZPR1, ECM38,
MDM20, TPO4, IRC24, NQM1, RPA14, IMA2, SEO1, SPS4, VPS28, PEX17, ATG16, MRS2, TPK1, AIM2, RIX7, YPK9, ASP3-2, ATG40, AAD10, SNZ2, CRP1, PUB1, GAS1, ADK2, ERR3,
TMN2, ADA2, PMA1, PHO92, ACF2, GYP5, MDH2, APE4, PDR18, NRG1, SAE3, SNA2, MAS2, SNZ3, TY1B-ER1, DAL80, PET117, SEC21, SDH4, SOK2, NCP1, DAP1, PAH1, HOP2, YGK3,
PHO12, KTR2, ARO9, HOM2, TRE2, CTT1, SHC1, ADH3, TAH11, BNA4, PGC1, CCM1, BET2, DDR48, IGD1, IRC19, VPS71, MRPS18, LYS21, MSS51, ATH1, AGX1, ATP12, GGA1, PRB1,
BAG7, RTA1, OSH6, MKS1, APM3, YRF1-5, CAX4, GPH1, FUN14, DFG10, ASP3-1, BTN2, FET3, COX17, BNA2, COA4, MAM3, NEM1, PLP1, SCP1, FYV5, AQR1, ECM34, DER1, APC4,
MRP4, PZF1, IDP2, GCR1, ARC1, RPH1, AIM41, COS12, PCH2, PEX22, SYO1, DSN1, MEX67, AIM33, SLZ1, RRI2, THI11, HYR1, VAC17, FMP23, SNQ2, ORC6, PCK1, IMH1, SDH2,
TOG1, MSF1, RPB2, PXA2, IPK1, SUL2, ERG8, TY1A-MR1, TAF9, SPL2, NDE2, PKP1, MRX9, MAL31, MET14, MCP1, EDS1, AAD3, HXT3, MAG2, CTR3, TY1B-ML2, PRM2, COX10, DAL81,
TIM17, IRC4, DPP1, SET4, CHS1, PHM6, GCD6, PHB2, SSB1, IFA38, KEL2, COS7, DDI2, RDL1, MRPL4, LAM4, QCR10, YPS5, LEE1, AGA2, PIB1, WSC3, PEX14, MCH5, RRT8,
SNA4, PGA2, GLG2, GYL1, ELP3, LEU2, PDR5, SND3, TPK2, XKS1, PHR1, UBI4, COR1, MIG3, SCO2, NIT2, MAL32, FMP16, PAI3, TY1A-ML2, TVP18, GRE1, TTI1, RFC3, SWI1,
MIP1, PDR3, VPS52, CSM4, YPT10, GLR1, YSC84, PCA1, ATG31, MRPL1, BXI1, ARO2, ATG8, FLX1, PAM17, GCV2, AVT6, ADH7, BFR1, FAA1, PEX30, YHK8, HST2, GTT2, SDS24,
DAL3, SRL2, SAM3, RPA135, VMA3, KSS1, TYR1, MEP3, TAF12, TY1B-PR3, TPS1, DUN1, MYO2, CCT4, PHD1, GEP3, SPS1, ICT1, CSG2, GIR2, DBP6, MCA1, ALG12, SVL3, VID30,
TIM23, FHN1, PET127, SRP101, ARP6, RNR2, SFG1, SPE4, CPR2, TMA10, POC4, ATG23, ATP17, HBT1, PEP4, AMS1, ATG33, SIT1, SPG4, ALG13, ATG14, TY1B-DR3, APE1, FMP45, NAS6,
YPT53, CPR1, UME6, ODC1, UIP4, MRX10, SEG2, CCT6, SSC1, AIM23, RPS18A, NCL1, TRM13, COG1, NUP60, ISW1, BUL1, SYM1, HAP4, RMA1, LAM1, MNN10, SEM1, IAH1, VIK1,
SPE3, CCT2, RPN9, SIP3, YTA7, ECM4, TRS31, PIR3, URA10, RDH54, STB6, VPS54, GPM3, PPE1, SPO24, STP4, DUG3, CRZ1, TOA2, TUB1, SBP1, AIM25, OAC1, UBC8, RFC1,
IDH1, SOR2, ATG32, COS8, MRPS16, RPS19A, APL6, MAM33, HXT2, MST1, RDS1, TFA2, TAF7, INO2, SIL1, BMH1, RCK2, KIN1, YCK1, RPN10, CUE4, RTC6, WSC4, HXT7, TIS11,
SMP1, ATG7, MRPL39, COX18, MAG1, GPM2, RPL40A, FPR4, CFT2, ATG9, RPL27B, VPS55, SOL1, AGP2, FRE8, PPT2, FSH2, UPS2, THI13, NUS1, COQ11, ALD6, GCD1, SEN34, ERV2,
DIM1, MPM1, PRY1, GPP2, PGU1, PTA1, MAL33, KTR7, ACO1, PHO5, TY1A-PR3, UGA2, PHM8, CDC60, LDH1, RML2, MCM5, MLS1, GCN3, SNZ1, ADR1, ECL1, DFR1, TFB2, ISA2,
RNP1
